Organism: Homo sapiens
Source: Harmonizome dataset GeneRIF Biological Term Annotations
Set type: biological term
Association: gene-biological term associations from literature-supported statements describing functions of genes
Measurement: association by literature curation

Genes (147):
- POU4F3 (POU class 4 homeobox 3)
- TG (thyroglobulin)
- GNB4 (G protein subunit beta 4)
- NFKB1 (nuclear factor kappa B subunit 1)
- IL22 (interleukin 22)
- PSEN1 (presenilin 1)
- ARMS2 (age-related maculopathy susceptibility 2)
- LCN2 (lipocalin 2)
- RAB27B (RAB27B, member RAS oncogene family)
- MEN1 (menin 1)
- CMKLR1 (chemerin chemokine-like receptor 1)
- SLC12A3 (solute carrier family 12 member 3)
- DLEU2 (deleted in lymphocytic leukemia 2)
- TNFRSF8 (TNF receptor superfamily member 8)
- MVP (major vault protein)
- CFH (complement factor H)
- MNX1 (motor neuron and pancreas homeobox 1)
- TPSAB1 (tryptase alpha/beta 1)
- TIMP1 (TIMP metallopeptidase inhibitor 1)
- UBB (ubiquitin B)
- KDR (kinase insert domain receptor)
- SLC12A1 (solute carrier family 12 member 1)
- ISCA1 (iron-sulfur cluster assembly 1)
- PRM2 (protamine 2)
- PTGS2 (prostaglandin-endoperoxide synthase 2)
- C4BPB (complement component 4 binding protein beta)
- AVPR2 (arginine vasopressin receptor 2)
- DMBT1 (deleted in malignant brain tumors 1)
- TREM1 (triggering receptor expressed on myeloid cells 1)
- IL1R2 (interleukin 1 receptor type 2)
- CHST6 (carbohydrate sulfotransferase 6)
- SH2D1A (SH2 domain containing 1A)
- PPIA (peptidylprolyl isomerase A)
- C19orf12 (chromosome 19 open reading frame 12)
- CHIT1 (chitinase 1)
- BCL2 (BCL2 apoptosis regulator)
- VHL (von Hippel-Lindau tumor suppressor)
- TNFRSF11B (TNF receptor superfamily member 11b)
- CXCL12 (C-X-C motif chemokine ligand 12)
- MPC1 (mitochondrial pyruvate carrier 1)
- TRPA1 (transient receptor potential cation channel subfamily A member 1)
- TRPM8 (transient receptor potential cation channel subfamily M member 8)
- TMPRSS6 (transmembrane serine protease 6)
- LACRT (lacritin)
- FN1 (fibronectin 1)
- XDH (xanthine dehydrogenase)
- NAT2 (N-acetyltransferase 2)
- SPINK1 (serine peptidase inhibitor Kazal type 1)
- IL1B (interleukin 1 beta)
- LDLR (low density lipoprotein receptor)
- ABCB11 (ATP binding cassette subfamily B member 11)
- CYP4F22 (cytochrome P450 family 4 subfamily F member 22)
- MIR155 (microRNA 155)
- FHL1 (four and a half LIM domains 1)
- NME1 (NME/NM23 nucleoside diphosphate kinase 1)
- CLCNKB (chloride voltage-gated channel Kb)
- CALR (calreticulin)
- ALDH1A1 (aldehyde dehydrogenase 1 family member A1)
- CRP (C-reactive protein)
- RANBP2 (RAN binding protein 2)
- IGF1R (insulin like growth factor 1 receptor)
- APOB (apolipoprotein B)
- SLC6A4 (solute carrier family 6 member 4)
- DLEU1 (deleted in lymphocytic leukemia 1)
- CST3 (cystatin C)
- LTA (lymphotoxin alpha)
- CYP11B1 (cytochrome P450 family 11 subfamily B member 1)
- TET2 (tet methylcytosine dioxygenase 2)
- SCN1A (sodium voltage-gated channel alpha subunit 1)
- DICER1 (dicer 1, ribonuclease III)
- ABCB1 (ATP binding cassette subfamily B member 1)
- PROZ (protein Z, vitamin K dependent plasma glycoprotein)
- CCN3 (cellular communication network factor 3)
- SRY (sex determining region Y)
- MIR200A (microRNA 200a)
- MYH7 (myosin heavy chain 7)
- ANPEP (alanyl aminopeptidase, membrane)
- MMP9 (matrix metallopeptidase 9)
- NR1H3 (nuclear receptor subfamily 1 group H member 3)
- ADIPOQ (adiponectin, C1Q and collagen domain containing)
- JAK2 (Janus kinase 2)
- BDNF (brain derived neurotrophic factor)
- INS (insulin)
- MTHFR (methylenetetrahydrofolate reductase)
- OSTM1 (osteoclastogenesis associated transmembrane protein 1)
- TNFRSF1A (TNF receptor superfamily member 1A)
- ASXL1 (ASXL transcriptional regulator 1)
- CYP2C9 (cytochrome P450 family 2 subfamily C member 9)
- IGES (immunoglobulin E concentration, serum)
- GPC1 (glypican 1)
- ALG11 (ALG11 alpha-1,2-mannosyltransferase)
- POMC (proopiomelanocortin)
- CYP11B2 (cytochrome P450 family 11 subfamily B member 2)
- TOR1A (torsin family 1 member A)
- TNFSF11 (TNF superfamily member 11)
- CYP4V2 (cytochrome P450 family 4 subfamily V member 2)
- P2RX7 (purinergic receptor P2X 7)
- SQSTM1 (sequestosome 1)
- PON1 (paraoxonase 1)
- PROK1 (prokineticin 1)
- SERPINE1 (serpin family E member 1)
- MDM2 (MDM2 proto-oncogene)
- AGTR2 (angiotensin II receptor type 2)
- S100A12 (S100 calcium binding protein A12)
- GAL (galanin and GMAP prepropeptide)
- CALCA (calcitonin related polypeptide alpha)
- MPL (MPL proto-oncogene, thrombopoietin receptor)
- ERBB2 (erb-b2 receptor tyrosine kinase 2)
- BIRC5 (baculoviral IAP repeat containing 5)
- MYH9 (myosin heavy chain 9)
- LEPR (leptin receptor)
- ABL1 (ABL proto-oncogene 1, non-receptor tyrosine kinase)
- COMT (catechol-O-methyltransferase)
- PROC (protein C, inactivator of coagulation factors Va and VIIIa)
- HSPB1 (heat shock protein family B (small) member 1)
- TNFRSF6B (TNF receptor superfamily member 6b)
- F5 (coagulation factor V)
- HSPA4 (heat shock protein family A (Hsp70) member 4)
- CD244 (CD244 molecule)
- IL6 (interleukin 6)
- HTR2A (5-hydroxytryptamine receptor 2A)
- MT-ND1 (mitochondrially encoded NADH dehydrogenase 1)
- HSP90AA1 (heat shock protein 90 alpha family class A member 1)
- CDSN (corneodesmosin)
- TNF (tumor necrosis factor)
- ACE (angiotensin I converting enzyme)
- FOXP3 (forkhead box P3)
- MAPT (microtubule associated protein tau)
- S100B (S100 calcium binding protein B)
- HTRA1 (HtrA serine peptidase 1)
- IKBKG (inhibitor of nuclear factor kappa B kinase regulatory subunit gamma)
- GNAS (GNAS complex locus)
- VEGFA (vascular endothelial growth factor A)
- KCNJ1 (potassium inwardly rectifying channel subfamily J member 1)
- MLH1 (mutL homolog 1)
- CXCL13 (C-X-C motif chemokine ligand 13)
- RBMY1A1 (RNA binding motif protein Y-linked family 1 member A1)
- FGF1 (fibroblast growth factor 1)
- CTNS (cystinosin, lysosomal cystine transporter)
- YWHAZ (tyrosine 3-monooxygenase/tryptophan 5-monooxygenase activation protein zeta)
- LEP (leptin)
- ATP1A2 (ATPase Na+/K+ transporting subunit alpha 2)
- PTH (parathyroid hormone)
- CLCN7 (Cl-/H+ antiporter 7)
- HLA-DRB1 (major histocompatibility complex, class II, DR beta 1)
- GJB2 (gap junction protein beta 2)
- MEFV (MEFV innate immunity regulator, pyrin)

Gene list: suffering
